# viral inner capsid

Organism: Homo sapiens
Source: Harmonizome dataset COMPARTMENTS Text-mining Protein Localization Evidence Scores
Set type: cellular component
Association: protein-cellular component associations from automated text-mining of biomedical literature
Measurement: association by text-mining

The inner layer of a double or triple concentric icosahedral capsid. Inner capsids are part of reoviridae and cystoviridae virions. (Gene Ontology, GO_0039625)

Genes (31):
SEMG1, TXNL4B, PRAMEF20, MRPL58, ARMC9, SLC10A3, ZMYND10, SH2D3A, GYPA, RERE, GLYATL1, CD79A, KRAS, AP1M2, AP2M1, ZNF185, SRPRA, CLPS, ASPN, TFF3, CD2, PRRC2A, PSEN2, ENGASE, GSTM1,
GYPE, CD46, RNASE1, LPO, MAP1B, TLR3
